Organism: Homo sapiens
Source: miEAA, miRPathDB WikiPathways mature

microRNAs (7):
hsa-miR-146a-5p, hsa-miR-199a-5p, hsa-miR-21-5p, hsa-miR-29b-3p, hsa-miR-422a, hsa-miR-503-3p, hsa-miR-663a

microRNA set: Selective expression of chemokine receptors during T-cell polarization
